PMC8047423 F1
Homo sapiens, Enrichr library PFOCR Pathways 2023

Study: PMC8047423
Set type: genes read from a pathway figure of a published paper
Resource: https://pfocr.wikipathways.org/

Genes (9):
CDK2 CDK4 CDK6 FOXO3 HES1 JUNB MTOR PTEN ULK1
